Gene list: GOBP_PROTEIN_AUTOPHOSPHORYLATION
Species: Mus musculus
Database: MSigDB 2026.2.Mm, GO biological process
Description: protein autophosphorylation
Exact source: GO:0046777

Members (189):
Wnk1, Mapk7, Trpm7, Mtor, Grk5, Prkca, Nlk, Ptprc, Clk2, Zap70, Csf1r, Stk39, Prkg2, Stk16, Insrr, Ptk6, Ddr2, Fgfr2, Fgfr1, Eif2ak4, Irak3, Map3k3, Pak2, Ngf, Ppp2r5b,
Fgr, Ttk, Tssk2, Gsk3b, Csnk1g1, Vegfa, Dyrk1a, Hck, Pdgfra, Igf1r, Irak1, Lrrk2, Aurkc, Hipk4, Mink1, Map3k20, Pikfyve, Map3k9, Egfr, Ptk2b, Csnk1g2, Ltk, Eif2s1, Stk24, Eif2ak2,
Dapk1, Csnk1g3, Fes, Ppp2ca, Eef2k, Abl1, Tgfbr1, Fer, Stk17b, Csk, Rap2b, Prkd1, Map4k1, Tnik, Mapkapk5, Flt4, Acvr1b, Melk, Eif2ak3, Pim1, Rap2c, Map2k2, Stk11, Mapk3, Trim24,
Ulk2, Cdk5, Prkcg, Ephb1, Akt1, Alk, Tnk1, Ntrk1, Ctnnd1, Map3k12, Epha8, Mapk14, Vrk1, Bcr, Prkaca, Ern1, Prkcd, Rassf2, Camk2g, Gfra2, Atm, Cad, Hspa9, Stk4, Insr,
Stk10, Erbb4, Ddr1, Ripk1, Camkk2, Kdr, Clk3, Clk1, Ntrk2, Errfi1, Prkx, Tom1l1, Thy1, Hspa8, Slk, Chp1, Sik2, Chek2, Fyn, Flt3, Htatip2, Epha7, Nek6, Trim28, Mob1b,
Camk2b, Ros1, Erbb2, Mylk2, Smg1, Flt1, Txk, Met, Grk1, Hk1, Map3k13, Vrk2, Brd4, Yes1, Vegfc, Oxsr1, Stk25, Lmtk2, Phka1, Syk, Pak1, Camk2d, Wnk2, Nek10, Nrg1,
Stk26, Myo3a, Iqgap1, Lck, Pim3, Btk, Kit, Ppp2r5d, Map3k1, Mark2, Map3k11, Pask, Prlr, Aatk, Ptk2, Jun, Clk4, Sik1, Src, Jak2, Mak, Srms, Fgfr4, Peak1, Csnk2a1,
Myo3b, Obscn, Camk2a, Stk33, Rap2a, Ulk1, Lyn, Dapk3, Eif2ak1, Mapk15, Riok2, Ulk3, Musk, Pdgfrb
